Relations of Homo sapiens HDHD5-AS1 in curated interaction databases, through Pathway Commons

HDHD5-AS1 interacts with RIGI (BioGRID) [PMID 32513696].